# negative regulation of cell adhesion involved in sprouting angiogenesis

Organism: Macaca mulatta
Source: Gene Ontology annotations
Aspect: biological process
Evidence codes: IEA electronic annotation

Any process that stops, prevents or reduces the frequency, rate or extent of cell adhesion involved in sprouting angiogenesis.

Genes annotated directly (1):
- SEMA6A (semaphorin 6A): involved in, IEA

Identifier: GO:0106089
Parent terms: is a negative regulation of cell adhesion; is a negative regulation of sprouting angiogenesis
Regulates: negatively regulates cell adhesion involved in sprouting angiogenesis
